# resistance to alpha-glucanase

Organism: Schizosaccharomyces pombe
Source: PomBase single-locus phenotype annotations

An increased chemical resistance phenotype observed in the vegetative growth phase of the life cycle in which cells grow in the presence of a higher concentration than normal of one or more enzymes that degrades cell wall polysaccharides by hydrolyzing alpha-glucan linkages.

Genes whose perturbation gives this phenotype (3):
- kin1 (MARK/PAR-1 kinase Kin1): kin1::LEU2 (disruption, Not assayed or wild type, Substance quantification) PMID:2236039
- scw1 (RNA-binding protein Scw1): scw1-1 (unknown, Not assayed or wild type, microscopy) PMID:12242222; scw1delta (deletion, microscopy) PMID:12242222
- cdc16 (two-component GAP Cdc16): cdc16-116 (amino_acid_mutation, Not assayed or wild type, microscopy) PMID:12242222

Identifier: FYPO:0002721
Synonyms: resistance to alpha-glucanase during vegetative growth; resistant to alpha-glucanase
Parent terms: is a resistance to cell wall-degrading enzymes
